# POGZ

Organism: Homo sapiens
Source: miEAA, miRTarBase mature

microRNAs (57):
hsa-miR-3613-3p, hsa-miR-301b-3p, hsa-miR-92a-3p, hsa-miR-548g-5p, hsa-miR-20a-5p, hsa-miR-6755-3p, hsa-miR-519c-3p, hsa-miR-3153, hsa-miR-130a-3p, hsa-miR-4295, hsa-miR-513b-5p, hsa-miR-6736-3p, hsa-miR-454-3p, hsa-miR-34a-5p, hsa-miR-130b-3p, hsa-miR-580-5p, hsa-miR-27b-3p, hsa-miR-125b-2-3p, hsa-miR-548x-5p, hsa-miR-186-3p, hsa-miR-6780b-5p, hsa-miR-4307, hsa-miR-548f-5p, hsa-miR-212-5p, hsa-miR-548aw,
hsa-miR-2110, hsa-miR-1468-3p, hsa-miR-519b-3p, hsa-miR-3666, hsa-miR-4284, hsa-miR-6739-5p, hsa-miR-324-3p, hsa-miR-301a-3p, hsa-miR-6733-5p, hsa-miR-4725-3p, hsa-miR-4457, hsa-miR-9-5p, hsa-miR-4448, hsa-miR-3189-3p, hsa-miR-641, hsa-miR-1193, hsa-miR-8057, hsa-miR-4694-5p, hsa-miR-17-5p, hsa-miR-548aj-5p, hsa-miR-3134, hsa-miR-3617-5p, hsa-miR-432-3p, hsa-miR-221-3p, hsa-miR-4271,
hsa-miR-5681a, hsa-miR-19b-3p, hsa-miR-519a-3p, hsa-miR-19a-3p, hsa-miR-24-3p, hsa-miR-6863, hsa-miR-580-3p
